Set: otx2a
Species: Danio rerio
Database: FishEnrichr library GO Biological Process 2018
Set type: genes annotated to a Gene Ontology biological process

Genes (53):
- acta1b (actin alpha 1, skeletal muscle b)
- acvr1l (activin A receptor, type 1 like)
- apela (apelin receptor early endogenous ligand)
- atp1a1a
- atp6ap1b (ATPase H+ transporting accessory protein 1b)
- ctsd (cathepsin D)
- cxcr4a (C-X-C motif chemokine receptor 4a)
- dand5 (DAN domain BMP antagonist family member 5)
- dharma (dharma)
- epcam (epithelial cell adhesion molecule)
- fgf10b (fibroblast growth factor 10b)
- foxi1 (forkhead box i1)
- gata4 (GATA binding protein 4)
- grhl2a (grainyhead like transcription factor 2a)
- grhl2b (grainyhead like transcription factor 2b)
- has2 (hyaluronan synthase 2)
- hoxb1b (homeobox B1b)
- irf6 (interferon regulatory factor 6)
- lama1 (laminin subunit alpha 1)
- lamb1a (laminin subunit beta 1a)
- lft1 (lefty1)
- llgl2 (LLGL scribble cell polarity complex component 2)
- meox1 (mesenchyme homeobox 1)
- mmp9 (matrix metallopeptidase 9)
- myh7 (myosin heavy chain 7)
- ndrg4 (NDRG family member 4)
- nek8 (NIMA-related kinase 8)
- nkx2
- nrg2a (neuregulin 2a)
- ogg1 (8-oxoguanine DNA glycosylase)
- pard6gb (par-6 family cell polarity regulator gamma b)
- pogza (pogo transposable element derived with ZNF domain a)
- prkci (protein kinase C, iota)
- psd2 (pleckstrin and Sec7 domain containing 2)
- psen1 (presenilin 1)
- psen2 (presenilin 2)
- rdh1 (retinol dehydrogenase 1)
- rgs3a (regulator of G protein signaling 3a)
- sema3d (sema domain, immunoglobulin domain (Ig), short basic domain, secreted, (semaphorin) 3D)
- smo (smoothened, frizzled class receptor)
- snu13b (SNU13 homolog, small nuclear ribonucleoprotein b (U4/U6.U5))
- sox32 (SRY-box transcription factor 32)
- sox8a (SRY-box transcription factor 8a)
- sox8b (SRY-box transcription factor 8b)
- sox9a (SRY-box transcription factor 9a)
- sox9b (SRY-box transcription factor 9b)
- supt6h (SPT6 homolog, histone chaperone and transcription elongation factor)
- tal1 (T-cell acute lymphocytic leukemia 1)
- tbx16l (T-box transcription factor 16, like)
- tbx3a (T-box transcription factor 3a)
- tbx5a (T-box transcription factor 5a)
- tdgf1 (teratocarcinoma-derived growth factor 1)
- wwtr1 (WW domain containing transcription regulator 1)
